Orbital area, lateral part, layer 6a
Mus musculus, Enrichr library Allen Brain Atlas

Set type: genes expressed above or below the brain average in a brain structure
Resource: http://www.brain-map.org/

Up-regulated or higher (301):
4833439L19Rik, 4933427D14Rik, Abcc12, Abcc5, Abcd1, Acap3, Actr8, Acvr1b, Adam10, Adgrl1, Adra1a, Afap1l1, Aff3, Afg1l, Akap6, Aldh3b1, Ankrd7, Ap1ar, Apba2, Apbb3, Arfgef1, Arhgap25, Arpc4, Arpp19, Asap2,
Ash1l, Asphd2, Atp6v1h, Bicra, Bmp3, Bnip3, Bpnt1, Bsn, C15ORF40, C16ORF91, C17ORF70, C19ORF68, C1ORF50, C2ORF47, Capzb, Cask, Cby1, Ccdc124, CCL21, Ccna2, Cd300lb, Cdc42se1, Cdh10, Cdipt, Cdyl2,
Cenpb, Cggbp1, Chrna2, Chsy3, Clspn, Cnga1, Col12a1, Cpped1, Cpsf1, Creg2, Ctbs, Cwc25, Cxxc5, Cyfip2, Cyp17a1, D130043K22Rik, Dcaf8, Dennd5b, Dgki, Dhdds, Dkk3, Dnmbp, Dpp9, Dr1, Dusp3,
Dusp7, Dut, Dyrk1a, Ecd, Echdc1, Egr4, Emid1, Ephb6, Epn2, Ezh1, Fam131b, FAM205A, Fastk, Fbln2, Ferd3l, Fgfr1op2, Fhod3, FLJ22184, Fndc7, Frat1, Frmpd4, Ftsj3, Fxyd5, Gdf1, Gfra2,
Gipc1, Gli3, Gmpr, Gngt2, Golm2, Gpr82, Grip2, Gripap1, Grm3, Gstm3, H1f3, Hacd2, Hace1, Helt, Herc4, Hgs, Hirip3, Hivep1, Hnmt, Hs3st2, Hspa4, Htatip2, Htr2a, Ide, Ifnb1,
Ift172, Igsf21, Il1rn, Inf2, Inppl1, Irgq, Itgav, Kash5, Kat2a, Katnip, Kcnd1, KIAA1244, KIAA1462, Klk9, Krt79, Krt80, LOC100505478, Lpcat2, Lratd2, Lrfn2, Lrp1, Lrrc24, Ly6g5c, Mapk11, Marchf5,
Mbd5, Mbip, Med11, Melk, Memo1, Mfn2, Mras, Msl3, Mtdh, Muc15, Myl4, Myo5a, N4bp3, Naa25, Nanos1, Ndst1, Ndufa12, Ndufb4, Ndufc2, Neu1, Nfat5, Ngrn, Nipsnap2, Nmt1, Nop14,
Nphp1, Ogfod2, Or10v1, OR7A17, Oxa1l, Oxsm, Pak5, Pclo, Pcnp, Pdlim7, Pdzd7, Phf12, Pik3r1, Pkn1, Plekha2, Plpp7, Pnrc1, Pon3, Ppfia3, Ppid, Ppme1, Prdm1, Prickle1, Prpf8, Prss27,
Prss50, Psmb6, Rab11fip4, Rab33a, Ralbp1, Rapgef1, Rassf10, Rbm18, Rbm6, Reg4, Rexo1, Rgs11, Rint1, Rnf151, Rnf8, Rock1, Rock2, Rps18, Rps6ka5, S1pr3, Sap30l, Sarnp, Satb2, Sdhaf2, Sdk2,
Sel1l, Sele, Serinc2, Sft2d1, Sgcz, Sgtb, Sirt4, Slc1a2, Slc1a5, Slc2a6, Slc33a2, Slc35b4, Slc44a2, Slfn5, Slitrk5, Slpi, Smap1, Smarcad1, Smpd1, Smyd3, Snx13, Sox8, Spire1, Srebf2, Ssbp3,
Ssu72, St6gal2, Susd5, Tada3, Tbc1d23, Tbc1d24, Tbl1x, Tbrg1, Tcf7l1, Tex28, Tle4, Tlr2, Tmed9, Tmeff1, Tmem14a, Tmem196, Tmem33, Tmem63c, Tmem64, Tnpo2, Togaram1, Tpd52, Trak2, Trim21, Trpm7,
Tshr, Tspan14, Tyrobp, Uap1, Ubqln4, Ubxn6, Ulbp1, Unc13a, Usp14, Usp32, Vmp1, Vps37a, Vps8, Wdr4, Wnt10a, Yipf1, Zbtb12, Zdhhc9, Zfp661, Zfp668, Zfyve1, Zfyve21, ZNF43, ZNF773, ZNF839,
Sp2

Down-regulated or lower (300):
Wnt16, Slc43a1, Ints9, Aqp4, Usp18, Txnip, Yipf2, Tmem176a, Ndufaf1, Haus4, Prrx2, Commd8, Or1n2, Matn3, Plekhf2, Sncaip, Bbox1, Prom2, Rbpms2, Armc9, Pou2af1, Drc10, Cndp1, Gjb6, Wnt2b,
As3mt, Gpc4, C1ORF52, Slc6a9, Pars2, Olfml1, Tram2, Adamts3, Znhit6, Dsc2, Rgsl1, Rcl1, Vps11, Tmem128, Coq7, Cxcl10, Rcan3, Ppox, Glo1, P2ry14, Or13d1, Tlr1, Dlk1, Eml6, Prss41,
Rchy1, Fshb, Gpr179, Hopx, Rab3il1, Mitd1, Tbrg4, Sparc, LGALS9B, Cyp26b1, Ghr, Fgd6, Galnt1, Ccl24, Ccdc146, Zfyve19, Chlsn, Slamf6, ACSM2A, Ccdc54, Ldlr, Clptm1l, ZNF627, C4ORF50, Cgnl1,
Rprd2, Zfp879, Slc13a3, Magee2, C1QTNF9B, Pcdha2, REG1A, Spz1, Arfip1, Gabrg1, Ptcra, Plcb3, Rab30, Gabrq, Trpm3, Qprt, Fxyd1, Fbln1, Fmnl3, Lrig1, C14ORF39, Sncg, Tmem219, Atp4a, Zfhx3,
Cby3, Cd79a, Jpt2, Tmprss11d, ZNF606, Fars2, Mgmt, Shmt1, Col1a2, Mfsd6l, Hhat, Stx18, Cd83, Efhd1, Prss42, Tlr3, Dok2, Shh, Prdm5, Ccdc137, Gnrh1, Vwa1, Upp2, Tars1, C9ORF117,
Magel2, Plcd1, Esyt1, Adi1, Katna1, Gemin5, Nlrp5, Lax1, Accs, Rhoj, Mgp, Dcxr, Gtf3c2, Or52b2, Castor1, Adrm1, Prlhr, Nr2e3, Npbwr1, F3, Smo, Yars1, Noxo1, Mex3a, Hmgcs2,
Or10c1, Pigp, Cgrrf1, Zbtb42, Wfikkn1, Fign, Mavs, Agfg2, Prss37, C17ORF53, Unc119, C12ORF66, Ddr2, Gk, Rpusd4, Rtel1, Epha1, Zswim1, Il1r2, C14ORF37, Spata21, KIAA1804, Fanci, Slc36a4, Lipc,
Prlr, Nek1, Ttll6, Ttll3, Hck, Tysnd1, Serping1, Rhod, Prox2, Ell3, Cysltr1, Otop3, Wfdc8, Chrna1, Slc17a6, Ier3ip1, Nutf2, Rassf6, Vash2, Ppil1, Colec11, Mia2, Alx1, Ncr1, G6pc2,
Lefty2, Glb1l2, Isoc1, Or1j1, Gkap1, Anxa2, Pla2g7, APOBEC3B, Tmem117, Orc3, Tspan8, Myadml2, Ltc4s, Tspan6, Hc, Suv39h2, Ak8, Vit, Mki67, Rxrb, Ccne2, Naga, Gmps, Ampd3, Cav1,
Ebf3, Izumo3, Blmh, Pde6c, Gal, Spo11, Rab27a, Klf1, Edaradd, Snx22, Dmc1, Zfp521, Atp13a4, Gpr108, Tacr3, Rsu1, Hlcs, Manba, Mmel1, Prss58, Eno4, Zfp263, Ciao1, Hpn, Cyp26a1,
Morc1, Ddb2, Kctd19, Atf3, C4ORF33, Nme8, Dennd2c, Get4, Lcn10, Btd, Pkd1l2, Kcnj16, Auh, Nek2, Lmx1b, Vpreb3, Carmil3, Zfp341, Arhgap30, Rec8, Irag1, Slc29a1, Spint2, Zfp423, Tbc1d4,
Clic6, KIAA1751, Taar5, Trib3, Nuak2, Il17rc, Upk3b, Slc41a3, Efemp2, Cd320, Vav1, C2, Ly75, Sft2d2, Ecel1, Aldh18a1, Krt27, Jam2, Hnf4a, Ears2, Ucp2, Dnajb13, Dpy19l4, Peg10, Slc18a2
